Organism: Homo sapiens
Source: ChEA3 tissue library, upper GI
Content: genes co-expressed with the factor in samples of this tissue

Co-expressed genes (300):
ADAM32, TMEM45A, NOPCHAP1, RPAP2, TMEM212, CLN5, KLRD1, FSIP2, FBXO15, PARP15, CYP46A1, MIPOL1, FCRL5, LCLAT1, CFAP69, GNRHR2, FRK, C2CD3, KYNU, WDPCP, CFAP54, RP11-749H20.3, FAM241A, KIAA1328, HLA-DQA1,
TTC7B, IGHVII-30-43, CYSLTR1, ASB3, PCDHA4, CFLAR, KPNA5, CCDC122, NEDD4, FAM228B, DDHD1, ZC3H11D, CCDC169, SZT2, MAB21L3, ATP9B, REL, SULT1B1, CCDC144A, ADAMTSL3, SLC35E3, CHST12, ABCC9, TCAF2, SYTL2,
TBC1D8B, PUS7L, SHISA9, ATXN3, CCDC144BP, OPHN1, ZNF280D, XAF1, RPS6KA5, TFPI, GPR137C, MGAT4C, INTU, SPTLC3, SPP2, MCF2L2, ASTN2, FTO, TRAPPC3L, L2HGDH, AP002962.1, SLC9A4, SOD2, MMS22L, ADAMTS4,
SFT2D2, SPATA6L, ZSCAN30, KCNJ15, GYG2P1, AL023875.1, FAM111B, ZNF37BP, RP11-580J4.1, MOSPD2, ZNF471, KCNE4, SRD5A1, BLOC1S6, CDKL5, HERC2P8, LPAL2, SAG, GOLGA8G, NFX1, ZNF121, SMAD2, ZBTB8B, ZNF37A, GSG1,
KRT18P35, HTN1, PSG6, HNRNPA1P54, RP11-536C10.3, AC009299.4, ZNF480, MORC4, KIR3DX1, MTRFR, RP11-570J4.2, RP11-286N22.8, HERC2P5, XKR9, GRAMD4P3, CT45A8, ORAI2, POTEC, SCLY, LRRC69, ZNF493, TPRXL, ORC4, TRIM72, FYB2,
LINC02898, RP11-347C12.12, NXPE3, GABRA6, ERVW-1, TCTN1, SAGE1, AC131056.6, DNAJC10, PHB1P8, OR5A1, CACNA1A, RP11-126M14.1, SPINK9, GJA8, CLN3, RP3-428A13.1, RP11-153M7.3, RP1-76C18.1, SCD5, NTRK3, GPALPP1, ZAN, ACBD7, ZNF8,
RP11-274M17.1, XRCC2, PEAK1, AC005255.6, OR4N2, TOR1AIP2, PEX26, CYP4F9P, RCC2P3, CTD-2062F14.2, FBXL18, ORC6, FAM221A, SLC4A8, CSN2, ARHGAP28, OR5AK3P, FNDC7, TMEM192, RP11-91J3.1, SSH1, REXO1L1P, ZNF556, RP3-435K13.1, EFCAB8,
PRAMENP, ABCA9, PGBD4, SLFN12L, OR13C5, MTND3P4, SRIP2, BTBD1, TPH2, RILPL1, COL8A1, ZNF774, AC073333.1, CT476828.21, CT476828.5, MARK2P10, MTO1, GOLGA8EP, OR5AM1P, ADH4, KARS1P3, RP11-640I15.2, SNRPBP1, RPL5P20, AL136097.1,
RP11-124L9.2, KRTAP4-11, AC009060.1, RP11-639F1.2, CUL4AP1, WFDC11, RP11-483E23.9, ZNF506, RP11-62H7.3, RP11-192C21.3, ZNF557, MYLK3, AP4S1, CTD-3105H18.5, GBP4, DPPA4, ZBTB37, RBM22P6, KCNV1, NXNL2, RPS4XP5, MYO15A, USP32P1, MRPL42, GUCA1C,
RPL23AP56, USP33, TMEM91, ALPK1, BEND7P1, PDE12, SSTR2, ZNF224, ZNF527, TOGARAM2, C5AR2, FGF23, ACSM2A, SLC24A4, RP11-325O24.5, LPIN1, RP11-222O23.1, SULT1D1P, MX2, GDPGP1, MTCYBP6, ZNF891, CTD-2089O24.2, ZNF587, FAM47DP,
RP5-1000K24.2, HTRA4, YIPF4, NAV3, CATSPERG, C2orf81, DOCK7, ITGAX, ZNF280B, EFR3B, SLCO6A1, CCND3P2, CCDC125, IGHV3-16, FGF13, OR4G3P, CYP2G2P, AGGF1P10, ZKSCAN3, TAAR5, PHC3, CYB5R5, SLC25A45, ARMC10, OR7D2,
EFCAB3, RP11-312A15.1, VSTM1, FER, CNTNAP3B, NPM1P40, RP11-180I4.1, RPL7P35, ANKRD20A8P, NPFFR1, AC139085.2, RP11-451J24.1, HELB, PGBD2, CYP4F8, TSLIG3C, ATP10B, AIMP1P2, MMP27, LILRB4, RP11-363E6.1, CTD-2267D19.7, SLC35F4, AC008914.1, MRPS15P1

Transcription factor: ZNF445 (zinc finger protein 445)
